Relations of Homo sapiens ARIH1 in curated interaction databases, through Pathway Commons

ARIH1 interacts with ACAD11 (BioGRID) [PMID 27565346]; ACADVL (BioGRID) [PMID 27565346]; AFDN (BioGRID) [PMID 27565346]; ANKMY2 (BioGRID) [PMID 22863883]; AP2A1 (BioGRID) [PMID 27565346]; APPBP2 (BioGRID) [PMID 27565346]; ATF1 (IntAct/BioGRID) [PMID 28514442, 33961781]; ATF2 (IntAct/BioGRID) [PMID 28514442, 33961781]; ATF7 (IntAct/BioGRID) [PMID 27565346, 28514442, 33961781]; BATF3 (IntAct/BioGRID) [PMID 28514442, 33961781]; BBX (IntAct/BioGRID) [PMID 28514442, 33961781]; BOD1L1 (BioGRID) [PMID 35831314]; BRCA1 (BioGRID) [PMID 26831064]; BRD4 (BioGRID) [PMID 32416067]; BTBD1 (BioGRID) [PMID 27565346]; BTBD10 (BioGRID) [PMID 27565346]; BTBD2 (BioGRID) [PMID 27565346]; BTBD9 (BioGRID) [PMID 27565346]; BTF3L4 (BioGRID) [PMID 22863883]; BTRC (IntAct/BioGRID) [PMID 25900982, 27565346, 28514442, 33961781]; CAMKV (IntAct/BioGRID) [PMID 28514442, 33961781]; CARD10 (BioGRID) [PMID 27565346]; CASK (BioGRID) [PMID 21590270]; CAV1 (BioGRID) [PMID 27565346]; CBFB (BioGRID) [PMID 31253590].
ARIH1 interacts with CCN2 (IntAct/BioGRID) [PMID 28514442]; CCNE1 (IntAct/BioGRID) [PMID 24076655, 27565346, 33536622]; CCNF (BioGRID) [PMID 36114006]; CDKN1B (IntAct/BioGRID) [PMID 24076655, 27565346]; CFL2 (BioGRID) [PMID 27565346]; CFTR (IntAct) [PMID 36012204]; CRAMP1 (IntAct/BioGRID) [PMID 28514442, 33961781]; CREB1 (IntAct/BioGRID) [PMID 28514442, 33961781]; CREB5 (IntAct/BioGRID) [PMID 28514442, 33961781]; CRY1 (BioGRID) [PMID 27565346]; CSNK1G3 (BioGRID) [PMID 33961781]; CT45A5 (BioGRID) [PMID 33961781]; CTC1 (BioGRID) [PMID 27565346]; CTSC (BioGRID) [PMID 22863883]; CUL1 (IntAct/BioGRID) [PMID 21145461, 24076655, 27565346, 28514442, 33961781, 35831314]; CUL2 (IntAct/BioGRID) [PMID 24076655, 27565346, 35831314]; CUL3 (IntAct/BioGRID) [PMID 24076655, 27565346, 33961781, 35563538, 35831314]; CUL4A (IntAct/BioGRID) [PMID 24076655, 35831314]; DACH1 (BioGRID) [PMID 27565346]; DCUN1D1 (BioGRID) [PMID 30587576]; DDB1 (BioGRID) [PMID 35831314]; DDX1 (BioGRID) [PMID 27565346]; DDX47 (IntAct/BioGRID) [PMID 28514442, 33961781]; DHPS (BioGRID) [PMID 22863883]; DKC1 (BioGRID) [PMID 33961781].
ARIH1 interacts with DR1 (BioGRID) [PMID 22863883]; ECT2 (IntAct/BioGRID) [PMID 27565346, 28514442, 33961781]; EHHADH (BioGRID) [PMID 27565346]; EIF3H (BioGRID) [PMID 35831314]; EIF3L (BioGRID) [PMID 35831314]; EIF4E2 (BioGRID/HPRD) [PMID 14623119, 35716664]; ELAC2 (BioGRID) [PMID 22863883]; ELOB (BioGRID) [PMID 27565346, 31253590, 35831314]; ELOC (BioGRID) [PMID 27565346]; ELP3 (BioGRID) [PMID 27565346]; EN1 (BioGRID) [PMID 33961781]; ENTREP1 (IntAct) [PMID 34927784]; EPN3 (IntAct/BioGRID) [PMID 26186194, 28514442, 33961781]; ETF1 (BioGRID) [PMID 27565346]; FAM83D (BioGRID) [PMID 27565346]; FARSB (BioGRID) [PMID 27565346]; FBH1 (BioGRID) [PMID 27565346]; FBLN2 (BioGRID) [PMID 33961781]; FBXL15 (IntAct/BioGRID) [PMID 26186194, 27565346, 28514442, 33961781]; FBXL17 (BioGRID) [PMID 27565346]; FBXL5 (IntAct/BioGRID) [PMID 28514442, 33961781]; FBXO11 (BioGRID) [PMID 27565346]; FBXO21 (BioGRID) [PMID 27565346]; FBXO22 (BioGRID) [PMID 27565346]; FBXO3 (BioGRID) [PMID 27565346, 33961781].
ARIH1 interacts with FBXO32 (BioGRID) [PMID 33462405]; FBXO33 (BioGRID) [PMID 27565346]; FBXO6 (BioGRID) [PMID 22268729, 27565346]; FBXO7 (BioGRID) [PMID 27565346]; FBXW11 (IntAct/BioGRID) [PMID 19615732, 25332235, 25515538, 27565346, 28514442, 33961781 and 1 more]; FBXW2 (IntAct/BioGRID) [PMID 28514442, 33961781]; FBXW7 (BioGRID) [PMID 31285543, 33658012]; FEM1C (BioGRID) [PMID 27565346]; FOXK1 (BioGRID) [PMID 27565346]; GLMN (BioGRID) [PMID 35831314]; GNB4 (BioGRID) [PMID 27565346]; GOPC (BioGRID) [PMID 22863883]; GSK3B (BioGRID) [PMID 34729304]; H2AC14 (BioGRID) [PMID 35831314]; HAUS7 (IntAct/BioGRID) [PMID 26186194, 28514442]; HBS1L (BioGRID) [PMID 27565346]; HERC5 (BioGRID) [PMID 35671810]; HNRNPH1 (BioGRID) [PMID 26760575]; HNRNPL (BioGRID) [PMID 28611215]; HOXA10 (IntAct/BioGRID) [PMID 28514442, 33961781]; HOXB9 (IntAct/BioGRID) [PMID 28514442, 33961781]; HOXC9 (IntAct/BioGRID) [PMID 28514442, 33961781]; HSPA1A (BioGRID) [PMID 32687490]; HSPA1B (BioGRID) [PMID 32687490]; HSPA7 (BioGRID) [PMID 32687490].
ARIH1 interacts with HSPB1 (IntAct/BioGRID) [PMID 25277244]; ILF2 (BioGRID) [PMID 27565346]; IPP (BioGRID) [PMID 27565346]; IQGAP1 (BioGRID) [PMID 27565346]; IRF9 (IntAct/BioGRID) [PMID 28514442, 33961781]; ISL1 (IntAct/BioGRID) [PMID 28514442, 33961781]; ISL2 (IntAct/BioGRID) [PMID 28514442, 33961781]; JUN (IntAct/BioGRID) [PMID 25609649, 27565346, 28514442, 33961781]; JUNB (IntAct/BioGRID) [PMID 28514442, 33961781]; JUND (IntAct/BioGRID) [PMID 28514442, 33961781]; KATNA1 (IntAct/BioGRID) [PMID 28514442, 33961781]; KBTBD6 (IntAct/BioGRID) [PMID 27565346, 28514442, 33961781]; KBTBD7 (IntAct/BioGRID) [PMID 27565346, 28514442, 33961781]; KCTD10 (IntAct/BioGRID) [PMID 27565346, 28514442, 33961781]; KCTD13 (IntAct/BioGRID) [PMID 27565346, 28514442, 33961781]; KCTD3 (IntAct/BioGRID) [PMID 27565346, 28514442, 33961781]; KCTD9 (IntAct/BioGRID) [PMID 27565346, 28514442, 33961781]; KDM1A (BioGRID) [PMID 27565346]; KIFBP (BioGRID) [PMID 35831314]; KLHDC10 (BioGRID) [PMID 27565346]; KLHDC2 (IntAct/BioGRID) [PMID 27565346, 28514442, 33961781]; KLHDC3 (IntAct/BioGRID) [PMID 27565346, 28514442, 33961781]; KLHL12 (IntAct/BioGRID) [PMID 27565346, 30190310]; KLHL13 (BioGRID) [PMID 27565346]; KLHL15 (BioGRID) [PMID 27565346].
ARIH1 interacts with KLHL2 (BioGRID) [PMID 27565346]; KLHL22 (BioGRID) [PMID 27565346]; KLHL25 (BioGRID) [PMID 27565346]; KLHL26 (BioGRID) [PMID 27565346]; KLHL7 (IntAct/BioGRID) [PMID 27565346, 28514442, 33961781]; KLHL9 (BioGRID) [PMID 27565346]; LRRTM3 (BioGRID) [PMID 33961781]; MAFB (BioGRID) [PMID 31822558]; MAGEE2 (IntAct/BioGRID) [PMID 28514442, 33961781]; METTL8 (BioGRID) [PMID 27565346]; MICU2 (BioGRID) [PMID 27565346]; MTFMT (BioGRID) [PMID 27565346]; NDEL1 (BioGRID) [PMID 33961781]; NEDD8 (IntAct/BioGRID) [PMID 21145461, 24076655, 27565346, 28552575]; NIPSNAP1 (BioGRID) [PMID 27565346]; NISCH (BioGRID) [PMID 27565346]; NMT1 (BioGRID) [PMID 27565346]; NOTCH1 (IntAct/BioGRID) [PMID 23022380]; NSUN4 (BioGRID) [PMID 27565346]; OBSL1 (BioGRID) [PMID 27565346]; OPTN (BioGRID) [PMID 33545068]; P3H1 (BioGRID) [PMID 22863883]; PCBP1 (BioGRID) [PMID 35102251]; PDCD2L (IntAct/BioGRID) [PMID 28514442, 33961781]; PDCD6 (BioGRID) [PMID 27565346].
ARIH1 interacts with PDE12 (BioGRID) [PMID 27565346]; PEF1 (BioGRID) [PMID 27716508]; PHGDH (BioGRID) [PMID 33961781]; PIP5K1A (IntAct/BioGRID) [PMID 27565346, 28514442, 33961781]; PLCD3 (IntAct/BioGRID) [PMID 27565346, 28514442, 33961781]; PLD1 (HPRD) [PMID 10926929]; POLD1 (BioGRID) [PMID 27565346]; POLE (BioGRID) [PMID 27565346]; PRKN (BioGRID) [PMID 21590270, 35256949, 35509820]; PRPF31 (IntAct/BioGRID) [PMID 28514442, 33961781]; PRPF8 (BioGRID) [PMID 35831314]; PRPH (BioGRID) [PMID 27565346]; PSMF1 (BioGRID) [PMID 27565346]; PUS7L (IntAct/BioGRID) [PMID 27565346, 28514442, 33961781]; RAB1A (BioGRID) [PMID 27565346]; RBM26 (BioGRID) [PMID 27565346]; RBM42 (IntAct/BioGRID) [PMID 28514442]; RBX1 (BioGRID) [PMID 27565346, 31868589, 33961781, 35831314]; RCBTB1 (BioGRID) [PMID 27565346]; RECQL4 (BioGRID) [PMID 29229926]; RHOBTB2 (IntAct/BioGRID) [PMID 28514442, 33961781]; RIGI (BioGRID) [PMID 32513696]; RNF138 (IntAct/BioGRID) [PMID 28514442]; RPS27A (DIP) [PMID 21532592]; SEC13 (BioGRID) [PMID 27565346].
ARIH1 interacts with SEC31A (BioGRID) [PMID 27565346]; SELENOH (IntAct/BioGRID) [PMID 27565346, 28514442, 33961781]; SETD7 (IntAct/BioGRID) [PMID 28514442]; SHKBP1 (IntAct/BioGRID) [PMID 27565346, 28514442, 33961781]; SIM2 (BioGRID) [PMID 15963499]; SKP1 (BioGRID) [PMID 27565346, 33961781, 35831314]; SLC25A21-AS1 (BioGRID) [PMID 36717926]; SLURP1 (BioGRID) [PMID 33961781]; SNCAIP (BioGRID) [PMID 21590270]; SNRPE (BioGRID) [PMID 33961781]; SNX18 (BioGRID) [PMID 27565346]; SPANXN3 (IntAct/BioGRID) [PMID 26186194, 28514442, 33961781]; SPOP (IntAct/BioGRID) [PMID 28514442, 30244836, 33961781]; SRBD1 (IntAct/BioGRID) [PMID 28514442, 33961781]; SRP14 (BioGRID) [PMID 33961781]; SRP9 (BioGRID) [PMID 33961781]; SSBP3 (BioGRID) [PMID 27565346]; SYT2 (BioGRID) [PMID 33961781]; TCEANC2 (IntAct/BioGRID) [PMID 28514442, 33961781]; TCERG1 (BioGRID) [PMID 27565346]; TEFM (IntAct/BioGRID) [PMID 27565346, 28514442, 33961781]; TFAM (BioGRID) [PMID 27565346]; TGIF2LY (IntAct/BioGRID) [PMID 28514442, 33961781]; THYN1 (IntAct/BioGRID) [PMID 28514442, 33961781]; TNFAIP1 (IntAct/BioGRID) [PMID 27565346, 28514442, 33961781].
ARIH1 interacts with TNFAIP3 (IntAct/BioGRID) [PMID 28514442, 33961781]; TRIM21 (BioGRID) [PMID 35831314]; TRIM25 (BioGRID) [PMID 29117863]; TRIM28 (BioGRID) [PMID 29955894]; TRIM67 (BioGRID) [PMID 36215168]; TRIM9 (BioGRID) [PMID 33961781]; TUBA8 (BioGRID) [PMID 27565346]; TULP3 (IntAct/BioGRID) [PMID 28514442, 33187986, 33961781]; TXLNA (BioGRID) [PMID 27565346]; U2SURP (BioGRID) [PMID 35831314]; UBA2 (BioGRID) [PMID 22863883]; UBA52 (DIP) [PMID 21532592]; UBAP2L (BioGRID) [PMID 27565346]; UBB (DIP) [PMID 21532592]; UBC (IntAct/DIP/BioGRID) [PMID 21532592, 27312108, 28552575]; UBE2D1 (BioGRID) [PMID 15236971, 27312108, 28790309, 29311602]; UBE2D3 (BioGRID) [PMID 21532592, 30587576]; UBE2E2 (BioGRID) [PMID 10521492]; UBE2L3 (BIND/IntAct/DIP/BioGRID/HPRD) [PMID 10521492, 11278816, 12234920, 14623119, 21532592, 23707686 and 13 more]; UBE2L6 (BioGRID/HPRD) [PMID 10521492, 22037423]; UBE2N (BioGRID) [PMID 24023840, 27312108]; UBR4 (BioGRID) [PMID 35831314]; UHRF1 (IntAct/BioGRID) [PMID 28514442, 33961781]; UPF1 (BioGRID) [PMID 27565346]; UPF3B (BioGRID) [PMID 27565346].
ARIH1 interacts with USP39 (BioGRID) [PMID 27565346]; USP47 (BioGRID) [PMID 35831314]; USP9X (BioGRID) [PMID 35831314]; VAV2 (IntAct/BioGRID) [PMID 18654987]; VCP (BioGRID) [PMID 23383273]; VHL (BioGRID) [PMID 27565346]; VPS26A (BioGRID) [PMID 27565346]; WASHC2A (BioGRID) [PMID 35831314]; WDR4 (BioGRID) [PMID 22863883]; WRNIP1 (BioGRID) [PMID 27565346]; XPO5 (BioGRID) [PMID 22863883]; ZER1 (BioGRID) [PMID 27565346]; ZFP41 (IntAct/BioGRID) [PMID 26186194, 28514442, 33961781]; ZFP82 (BioGRID) [PMID 33961781]; ZIC2 (BioGRID) [PMID 33961781]; ZNF248 (BioGRID) [PMID 33961781]; ZNF263 (IntAct/BioGRID) [PMID 28514442, 33961781]; ZNF35 (IntAct/BioGRID) [PMID 28514442, 33961781]; ZNF484 (BioGRID) [PMID 33961781]; ZNF501 (IntAct/BioGRID) [PMID 26186194, 28514442, 33961781]; ZNF623 (BioGRID) [PMID 33961781]; ZNF687 (IntAct/BioGRID) [PMID 28514442]; ZNF852 (IntAct/BioGRID) [PMID 28514442, 33961781]; ZPR1 (BioGRID) [PMID 22863883]; ZRANB1 (BioGRID) [PMID 33853758, 35944360].
ARIH1 interacts with ZSWIM6 (BioGRID) [PMID 27565346]; ZYG11B (BioGRID) [PMID 27565346].